Phenotype: cardinal system
Species: Danio rerio
Database: ZFIN single-gene phenotypes, by affected structure or process
Description: Blood vasculature comprised of the cardinal veins.
Identifier: ZFA:0000096
Parent terms: is a blood vasculature
Child terms with annotated genes: common cardinal vein (33); anterior cardinal vein (4); posterior cardinal vein (89)
Aspect: zebrafish anatomy

Genes whose perturbation gives this phenotype (1):
- itgb1b (integrin subunit beta 1b): (blood absent) itgb1b<mi371/mi371>; y1Tg ZDB-PUB-180829-4

Further genes annotated to more specific terms (113):
ada2b adgrl2a adtrp1 aggf1 ahr2 angpt1 arhgef2b atg5 birc2 cald1b camsap2b ccbe1 ccm2 ccr7 cd248b cdh5 cemip2 crip2 cxxc5a cygb1 dab2 dhx15 dll4 dmd dre-mir-462
dre-mir-731 egfl7 eng etsrp f2r fbn3 fer fgf8a flt1 flt4 frzb ftr82 gata1a gipc1 gli2a glrx2 grb2b heg1 hey2 hhex hspa12b int irak3 isl2a jam3b
kcnj8 kdrl klf2a krit1 ldlra med14 meox1 mib1 mios mir126a mt2 mtbl mtmr8 mts nova2 npnta nr2f1b nr2f2 nrp1a ntn4 osr1 pank2 phactr1 piezo1 pku300
plcg1 plxnd1 ppfia3 psn ptger3 ptprja rasip1 rbm24a rbm24b rpl11 s1pr1 sec14l8 sema3d serpinc1 sh3gl3b slc16a2 slc2a1a smad2 smo smyd3 snrkb sox18 sox7 spi1b spry4
svep1 tek tie1 tln1 tnnt2a trim33 tspan18a ubiad1 vash1 vegfaa vegfc vezf1b wnt5b
